Organism: Caenorhabditis elegans
Source: WormBase anatomy annotations (part 1 of 2)

Genes expressed here (153):
- dlc-2: WBPaper00039784 | enriched, WBPaper00050344
- dkf-2: WBPaper00035080 | enriched, WBPaper00050344; WBPaper00061340
- F27C1.11: enriched, WBPaper00050344; WBPaper00061340; WBPaper00061651; 1 more
- ins-39 (INSulin related): WBPaper00066807
- gcy-4: WBPaper00027174 | enriched, WBPaper00065841
- npr-18: WBPaper00040457
- cng-2: WBPaper00043992 | enriched, WBPaper00050344; WBPaper00061340
- gpa-3: WBPaper00002707; WBPaper00060815
- egl-4: WBPaper00005774 | enriched, WBPaper00050344
- gcy-22: WBPaper00026718; WBPaper00060242 | enriched, WBPaper00050344; WBPaper00061340; WBPaper00061651; 1 more
- eppl-1: WBPaper00053550
- flp-5: WBPaper00003889; WBPaper00024197; WBPaper00050713
- ins-22: WBPaper00030829; WBPaper00035424 | enriched, WBPaper00050344; WBPaper00061340; WBPaper00061651; 1 more
- srg-30: WBPaper00030829 | enriched, WBPaper00050344; WBPaper00061340; WBPaper00065841
- tba-9: WBPaper00036195
- nssp-29: enriched, WBPaper00050344; WBPaper00061340; WBPaper00061651; 1 more
- flp-13: WBPaper00024197; WBPaper00030829; WBPaper00030839 | enriched, WBPaper00050344; WBPaper00061340
- ceh-36: WBPaper00006146; WBPaper00006394; WBPaper00028430; 2 more | enriched, WBPaper00061340; WBPaper00061651
- sprr-2: WBPaper00056242 | enriched, WBPaper00050344
- sax-7 (Fibronectin type-III domain-containing protein;Neuroglian): WBPaper00055062
- R102.2: WBPaper00030829 | enriched, WBPaper00050344; WBPaper00061340; WBPaper00061651
- spin-3: WBPaper00050558
- dsc-1: WBPaper00026870; WBPaper00035424; WBPaper00060123 | enriched, WBPaper00050344; WBPaper00061651; WBPaper00065841
- Y38H6C.24 (Transposase): enriched, WBPaper00050344; WBPaper00061340; WBPaper00061651; 1 more
- EGAP5.1: WBPaper00035424 | enriched, WBPaper00050344
- mir-124: WBPaper00035973
- mir-273: WBPaper00026718
- fkh-8: WBPaper00030829 | enriched, WBPaper00050344
- flp-25 (FMRF-Like Peptide): WBPaper00030829 | enriched, WBPaper00050344; WBPaper00061340
- tyra-2 (Tyramine receptor tyra-2): WBPaper00057066; WBPaper00026606 | enriched, WBPaper00050344
- pkc-1: WBPaper00025220
- npr-1: WBPaper00005512; WBPaper00033058; WBPaper00050713 | enriched, WBPaper00050344
- xbx-3: enriched, WBPaper00050344; WBPaper00061340; WBPaper00061651; 1 more
- gcy-19: WBPaper00027174; WBPaper00035424 | enriched, WBPaper00050344; WBPaper00061340; WBPaper00061651; 1 more
- pitp-1: WBPaper00038331
- ptb-1: WBPaper00049664 | enriched, WBPaper00061340
- nssp-89: enriched, WBPaper00050344; WBPaper00061340; WBPaper00061651; 1 more
- osm-3: WBPaper00002154 | enriched, WBPaper00050344
- ist-1: enriched, WBPaper00050344; WBPaper00061340; WBPaper00061651; 1 more
- srh-142: WBPaper00053510
- unc-5: WBPaper00003924
- che-6: WBPaper00043992
- hen-1: WBPaper00005300; WBPaper00026718 | enriched, WBPaper00050344; WBPaper00061651; WBPaper00065841
- nlp-78: enriched, WBPaper00050344; WBPaper00061340; WBPaper00061651; 1 more
- npr-15: WBPaper00040457 | enriched, WBPaper00050344
- mir-1821: WBPaper00053778
- flp-21: WBPaper00006174; WBPaper00024197
- pcrg-1: WBPaper00049670 | enriched, WBPaper00050344; WBPaper00065841
- gtnt-48: enriched, WBPaper00050344; WBPaper00061340; WBPaper00061651; 1 more
- trp-2: WBPaper00035424 | enriched, WBPaper00065841
- nsy-7: WBPaper00032896
- tax-4: WBPaper00002585
- ncs-1 (Neuronal calcium sensor 1): WBPaper00004666; WBPaper00050713 | enriched, WBPaper00050344
- elpc-3: WBPaper00034713
- gcy-5 (Receptor-type guanylate cyclase gcy-5): WBPaper00002839; WBPaper00028862; WBPaper00032078; 1 more | enriched, WBPaper00061340; WBPaper00065841
- osm-6: WBPaper00002980; WBPaper00035106 | enriched, WBPaper00050344; WBPaper00061340
- lsy-27: WBPaper00038390
- ddn-1: WBPaper00053550
- csk-1 (Serine-threonine/tyrosine-protein kinase catalytic domain-containing protein;Tyrosine-protein kinase csk-1): WBPaper00005681
- clc-6: WBPaper00024994
- flp-6: WBPaper00003889; WBPaper00006052; WBPaper00024197; 1 more | enriched, WBPaper00050344; WBPaper00061340; WBPaper00061651; 1 more
- cank-26: WBPaper00024994
- unc-37 (Transcription factor unc-37): WBPaper00006052 | enriched, WBPaper00050344
- ZK856.14: WBPaper00030829 | enriched, WBPaper00050344; WBPaper00061340; WBPaper00061651
- elpc-1: WBPaper00034713
- ins-35: WBPaper00045617 | enriched, WBPaper00050344; WBPaper00065841
- unc-47: WBPaper00050266
- kvs-1: WBPaper00005801
- nlp-57: WBPaper00035424 | enriched, WBPaper00050344; WBPaper00061340; WBPaper00061651
- mapk-15 (Mitogen-activated protein kinase 15): WBPaper00051560; WBPaper00053550 | enriched, WBPaper00061340; WBPaper00061651; WBPaper00065841
- lin-41: WBPaper00061922
- ttx-7: WBPaper00028886
- rdl-1: enriched, WBPaper00050344; WBPaper00061340; WBPaper00061651; 1 more
- ins-23 (putative insulin-like peptide alpha-type 3): enriched, WBPaper00050344; WBPaper00061340; WBPaper00061651; 1 more
- gcy-29: WBPaper00024671; WBPaper00027174
- tax-2: WBPaper00002584; WBPaper00060815 | enriched, WBPaper00065841
- sul-2: WBPaper00060837 | enriched, WBPaper00061651; WBPaper00065841
- flp-8: WBPaper00003889 | enriched, WBPaper00050344
- del-2: WBPaper00030829 | enriched, WBPaper00050344; WBPaper00061340; WBPaper00061651; 1 more
- hlh-14: WBPaper00039776
- cng-3: WBPaper00060815; WBPaper00024571; WBPaper00043992 | enriched, WBPaper00061340
- ceh-38: WBPaper00030829; WBPaper00060123
- ins-26: WBPaper00035424; WBPaper00045617 | enriched, WBPaper00050344; WBPaper00061340; WBPaper00061651; 1 more
- dop-5: WBPaper00030829 | enriched, WBPaper00050344
- mps-1: WBPaper00005801 | enriched, WBPaper00050344; WBPaper00061651; WBPaper00065841
- nlp-5: WBPaper00035424 | enriched, WBPaper00050344; WBPaper00061340; WBPaper00061651; 1 more
- dyf-3: WBPaper00024960 | enriched, WBPaper00061340
- ncx-4: WBPaper00043925
- clh-1: WBPaper00060925 | enriched, WBPaper00050344
- flp-20: WBPaper00024197; WBPaper00055102; WBPaper00060815
- C39D10.5: WBPaper00035424 | enriched, WBPaper00050344; WBPaper00065841
- dmd-9: WBPaper00064718 | enriched, WBPaper00061651; WBPaper00065841
- gcy-12: WBPaper00048635
- nlp-3: WBPaper00004975; WBPaper00056096 | enriched, WBPaper00050344; WBPaper00061340; WBPaper00061651; 1 more
- arrd-4: WBPaper00060815; WBPaper00024994 | enriched, WBPaper00050344; WBPaper00061340; WBPaper00065841
- arcp-1 (ANK_REP_REGION domain-containing protein): WBPaper00058877 | enriched, WBPaper00050344; WBPaper00061340; WBPaper00061651; 1 more
- crh-1: WBPaper00050225
- lsy-2 (Zinc finger protein lsy-2): WBPaper00027031
- B0222.11: enriched, WBPaper00050344; WBPaper00061340; WBPaper00061651; 1 more
- daf-41: WBPaper00046600
- tbb-4: WBPaper00036195 | enriched, WBPaper00050344
- syd-9 (Zinc finger protein syd-9): WBPaper00030829 | enriched, WBPaper00050344
- nex-4: enriched, WBPaper00050344; WBPaper00061340; WBPaper00061651; 1 more
- nhr-67 (Nuclear hormone receptor family member nhr-67): WBPaper00035106
- osg-1: WBPaper00046168
- amx-1: uncertain, WBPaper00050558
- npr-5: WBPaper00033064
- mir-791: WBPaper00050200
- nlp-60: WBPaper00035424 | enriched, WBPaper00050344; WBPaper00061340; WBPaper00061651; 1 more
- nlp-14: WBPaper00004975; WBPaper00042229 | enriched, WBPaper00061340
- cog-1: WBPaper00005610; WBPaper00032877; WBPaper00035106; 2 more
- tax-6: WBPaper00005148 | enriched, WBPaper00061340
- ZC84.7: enriched, WBPaper00050344; WBPaper00061340; WBPaper00061651; 1 more
- che-1: WBPaper00005810; WBPaper00035106; WBPaper00056934 | enriched, WBPaper00050344; WBPaper00061340; WBPaper00061651; 1 more
- die-1: WBPaper00024291; WBPaper00041778; WBPaper00044621
- gpc-1 (Guanine nucleotide-binding protein subunit gamma): WBPaper00060815 | enriched, WBPaper00065841
- sod-1: WBPaper00054628 | enriched, WBPaper00050344
- srh-74: WBPaper00050558
- trx-2: enriched, WBPaper00061340 | uncertain, WBPaper00040582
- ssr-2: enriched, WBPaper00050344; WBPaper00061340; WBPaper00061651; 1 more
- che-3: WBPaper00004136 | enriched, WBPaper00050344; WBPaper00065841
- dac-1: WBPaper00024671 | enriched, WBPaper00050344
- ugt-56: WBPaper00035424 | enriched, WBPaper00050344; WBPaper00061340; WBPaper00061651; 1 more
- gpa-11: uncertain, WBPaper00060815
- tmc-1: WBPaper00041946
- nlp-7: WBPaper00004975; WBPaper00024671; WBPaper00035424 | enriched, WBPaper00050344; WBPaper00061340; WBPaper00061651
- nssp-62: WBPaper00035424 | enriched, WBPaper00050344; WBPaper00061651; WBPaper00065841
- eat-4: WBPaper00044482; WBPaper00060815
- ceh-54: WBPaper00060123 | enriched, WBPaper00050344
- nhr-36: WBPaper00024671 | enriched, WBPaper00061340; WBPaper00065841
- ins-1: WBPaper00028460; WBPaper00028757 | enriched, WBPaper00065841
- che-7: WBPaper00059067 | enriched, WBPaper00061340
- mgl-3: WBPaper00032082; WBPaper00060815
- nphp-4: WBPaper00024994 | enriched, WBPaper00050344; WBPaper00061340
- gcy-1: WBPaper00027174
- fozi-1: WBPaper00028375 | enriched, WBPaper00050344; WBPaper00065841
- osm-9 (Ion transport domain-containing protein): WBPaper00002930
- egl-2: WBPaper00003771
- ncr-1 (NPC intracellular cholesterol transporter 1 homolog 1): WBPaper00024550
- arl-3 (ADP-ribosylation factor-like protein 3): enriched, WBPaper00050344; WBPaper00061340; WBPaper00061651; 1 more
- daf-25: WBPaper00037836
- del-4: WBPaper00030829; WBPaper00053550 | enriched, WBPaper00050344
- nssp-63: WBPaper00030829 | enriched, WBPaper00050344; WBPaper00061340; WBPaper00061651; 1 more
- pef-1: enriched, WBPaper00050344; WBPaper00065841 | uncertain, WBPaper00004766
- mir-793: WBPaper00053778
- gcy-3 (Guanylate cyclase;Receptor-type guanylate cyclase gcy-3): WBPaper00027174 | enriched, WBPaper00050344; WBPaper00061651; WBPaper00065841
- plc-1: WBPaper00043994
- C33A12.4: WBPaper00024994 | enriched, WBPaper00050344; WBPaper00061340; WBPaper00061651; 1 more
- src-1: WBPaper00005681
- pnc-1 (nicotinamidase): WBPaper00045161 | enriched, WBPaper00061340
- unc-36: WBPaper00027747
- C30F2.2: enriched, WBPaper00050344; WBPaper00061340; WBPaper00061651; 1 more
- ptp-3 (Tyrosine-protein phosphatase Lar-like;protein-tyrosine-phosphatase): WBPaper00055062

Genes expressed here: WBPaper00024994 | enriched, WBPaper00061340 (4):
- nphp-1 (Nephrocystin-1-like protein)
- K07C11.10 (BBSome-interacting protein 1)
- Y55D5A.1 (Mediator complex subunit 8)
- jbts-14 (Transmembrane protein 237 homolog)

Genes expressed here: WBPaper00030829 (11):
aha-1, cup-5, dop-3, H03A11.2, nhr-253, nhr-50, slo-2, srab-14, srx-76, zig-1, ztf-3

Genes expressed here: WBPaper00030829 | enriched, WBPaper00061340 (4):
del-3, hlh-10, srd-33, trpa-2

Genes expressed here: WBPaper00060123 (13):
- ceh-39 (Homeobox protein ceh-39)
- ceh-74 (Homeobox domain-containing protein)
- ceh-100 (Homeobox domain-containing protein)
- ceh-82 (Homeobox domain-containing protein)
- ceh-44 (Homeobox protein cut-like ceh-44)
- ceh-48 (One cut domain family member)
- ceh-41 (Homeobox domain-containing protein)
- ceh-88 (Homeobox domain-containing protein)
- ceh-79 (Homeobox domain-containing protein)
- ceh-21 (Homeobox protein ceh-21)
- ceh-58 (Homeobox domain-containing protein)
- ceh-30 (Homeobox protein ceh-30)
- ceh-89 (Homeodomain-only protein)

Genes expressed here: enriched, WBPaper00050344 (1482):
nhr-1, scrm-1, sqst-1, ogt-1, nhr-21, F35H12.6, C11D2.4, C46C2.2, F02E9.5, cab-1, zipt-15, cdk-9, col-111, K08D8.3, saeg-1, lin-24, C17H12.10, zmp-5, B0252.1, flp-9, odc-1, ubc-16, lgmn-1, F59B1.8, smg-2,
Y57E12AL.6, C53D5.1, gst-37, mup-4, sos-1, rgs-1, mag-1, tomm-7, ZK402.5, shk-1, romo-1, C09E7.8, F09F7.6, K10C9.9, srlf-15, T27A1.1, F14E5.8, sek-1, mnat-1, imb-2, Y47D3A.20, F13H6.5, C02D5.4, ser-6, rhi-1,
lgc-47, M03C11.1, mec-7, F37C12.21, feh-1, F37A8.5, spe-9, uev-2, nep-26, F25D1.5, col-45, C34B2.11, F44A6.5, T21C9.6, ugt-57, C25A1.16, C02B8.6, tos-1, unc-94, epg-9, ram-5, T04A8.18, pll-1, nlp-41, M03B6.1,
fbxa-209, ets-9, taf-3, F19B2.5, Y53F4B.45, F44E5.5, cuti-1, pde-2, mtl-1, lsm-6, his-56, szy-2, sek-5, mom-1, ift-43, cdgs-1, jip-1, F18H3.4, elmd-1, C37A2.8, nhr-4, gcy-9, cnb-1, R12E2.14, nhr-26,
zipt-2.4, F58G1.7, skr-20, pqn-82, F12E12.12, K02E10.7, ZK1290.14, nssp-14, C53D6.7, T16G1.6, gly-20, ceh-37, C54E10.3, Y47G6A.35, T02D1.8, exh-1, acs-20, fdgt-1, tmem-258, zig-5, mec-10, C39D10.11, C25H3.7, mac-1, R02E4.3,
ZK418.7, F53F1.4, npr-26, F46C3.6, tni-1, pmpl-1, efn-2, F42A10.7, F09F7.5, cysl-1, nhr-17, Y71H2AL.2, dyf-11, ztf-16, vps-34, nlt-1, med-2, R186.8, arx-1, T27E9.2, nhr-96, ucr-11, R05C11.4, ugt-34, srr-6,
F58G6.3, E04F6.8, mif-1, F07H5.7, T25D10.4, C32D5.8, C33D3.3, col-64, tbce-1, ceh-18, pfd-3, ZK380.5, hsp-16.11, C35E7.4, T19D7.6, peli-1, F53A10.2, plpr-1, pals-22, Y22D7AL.15, rps-20, spp-3, C16D9.6, nduv-3, ubc-13,
jmjd-2, abhd-5.2, clpp-1, F16B3.3, Y82E9BR.14, K02D10.4, W04B5.2, grd-1, T12B3.3, asd-1, Y66D12A.6, rplp-2.1, trx-4, W02C12.2, rhgf-2, zig-4, F57B1.5, M01E5.4, mpk-1, C50B8.5, Y67D2.8, alh-12, magu-2, eif-2Bepsilon, slc-17.4,
T22B7.3, C54G4.5, unc-89, R10F2.4, maph-1.1, F35F10.5, sdhb-1, K04G2.13, F33C8.4, klf-3, K07A12.8, F40F4.7, Y97E10C.1, rps-11, C10G8.4, cdr-1, C05E11.6, hsp-4, anoh-2, arrd-6, fbxa-37, rps-10, txt-13, Y54E2A.10, ztf-27,
Y67A10A.7, dhs-28, hsp-12.1, kbp-2, cox-6C, afmd-1, tat-2, nssp-66, C09G1.4, acn-1, Y66A7A.7, memo-1, hsp-16.1, math-38, cka-2, ccd-5, ric-7, Y59C2A.2, F21A3.2, mrpl-34, ftn-1, dhhc-4, glr-3, gpla-1, spp-5,
mab-5, T24D5.2, let-522, ptr-9, R04E5.8, kcnl-1, lgg-3, msra-1, tpra-1, cgt-1, acr-20, fbxa-24, T09A5.15, F09E5.12, ser-7, C02F4.4, ced-10, prp-18, lsm-5, col-76, fut-3, R04E5.9, F28H1.1, ins-17, ndua-8,
Y54G2A.26, unc-101, aexr-3, sre-43, coq-3, Y39G10AR.11, F48D6.4, R13H7.2, pptr-2, daf-3, ttr-23, kcnl-2, cyc-2.1, pqn-18, cyp-31A2, gfrp-1, mtch-1, col-54, bus-6, tag-244, ttbk-7, F54C9.3, ndx-4, F10E7.9, srg-50,
ndua-2, phat-3, F02E9.7, C29E4.12, thk-1, F29B9.11, his-46, epac-1, T08G5.7, bed-1, dhhc-14, C45B2.6, glb-20, nekl-4, K09E9.1, F59A2.5, aex-2, Y105E8A.11, nhr-178, ckb-1, Y47G6A.19, mdmh-35, ceh-62, T27D12.6, T22B7.8,
ubh-1, Y119C1B.10, btb-17, F16C3.2, alh-3, cec-1, frm-8, F22F7.7, hsp-17, lin-2, F44E2.9, nhr-202, mrpl-54, F11G11.5, C34B4.3, dhs-23, npr-11, pgph-3, rps-27, C26F1.1, K04A8.1, ZC239.6, wrt-6, F28D1.6, F10G2.7,
F44E5.4, Y43E12A.2, F37H8.2, kmo-1, lbp-8, ugt-16, gcy-23, ZK265.7, F02E9.1, scm-1, eea-1, F40H3.3, vamp-8, T23G11.11, F54E4.3, mans-2, Y41E3.8, F53A9.1, gem-1, ZK909.6, thum-3, C33B4.4, ari-1.3, wdfy-3, Y37F4.1,
T04B8.5, nhr-138, gtf-2A2, T07E3.4, lips-1, ced-2, gfi-2, stn-2, sec-62, T05A10.6, pmk-3, nfu-1, mdt-27, ZK673.11, F42C5.9, asg-2, rab-1, his-11, str-163, crn-7, dhs-21, bigr-1, chd-7, rps-21, Y67D8A.8,
B0250.8, med-1, lact-5, tram-1, nssp-3, pcf-11, F46B6.6, F44E2.10, php-3, fecl-1, suco-1, srr-10, dnj-14, T06C12.9, kvs-4, ncs-6, hum-2, C27C12.1, Y17G7B.17, T01G1.2, ckk-1, hrpr-1, T04F3.5, mrps-28, twk-8,
Y73B6BL.29, xrn-1, flp-10, csnk-1, cytb-5.1, rpt-6, ufm-1, mecr-2, adm-2, H40L08.1, C31C9.6, mbf-1, acl-14, tag-281, emc-2, tmem-189, dyrb-1, lmtr-5, nhr-228, ribo-1, zyg-9, srg-31, tlp-1, nlp-36, F30F8.9,
gpx-7, Y15E3A.4, T23F2.4, pelo-1, Y56A3A.30, dmd-10, dbd-8, hmit-1.3, nduv-2, F18C5.10, pabp-2, D2023.1, picc-1, snt-4, asm-2, DH11.2, tps-1, lro-1, ugt-37, ctc-2, K08D8.7, C25H3.16, F23H11.7, ugt-36, Y39A3B.3,
fbxa-55, F13G3.10, M02E1.1, clec-186, lin-29, cbs-1, F52H2.1, npr-28, dhs-18, sec-61.G, nfya-1, R07E4.3, gna-1, cyp-25A2, egl-3, gsp-1, asm-1, nape-1, dhrs-4, lipl-3, casc-3, K11D12.12, C05C12.5, nhr-109, mob-1,
inx-1, sipa-1, F15E6.4, F20G2.2, T12D8.10, ddp-1, R10E4.1, nhr-32, nta-1, ubq-2, snr-6, nhr-28, F54A3.5, lmn-1, mai-2, arrd-25, manf-1, F43B10.1, T11G6.3, nlp-1, F13C5.1, haf-2, T09F3.4, rpl-30, Y38E10A.24,
nfki-1, C32D5.12, hmit-1.1, F59B2.3, kreg-1, daf-16, F44A2.7, K10H10.4, snb-1, coa-5, mlc-5, C08D8.7, pus-1, H10D18.5, B0563.6, cmd-1, arrd-19, ciao-1, F35G12.7, nlp-13, pcdr-1, cah-3, C52B9.10, T18D3.6, Y75B7AL.5,
F28B12.1, attf-4, phip-1, T05B11.7, scav-2, R08F11.4, aak-2, popl-7, his-61, rps-24, akap-1, F46H5.5, snt-6, oig-1, sad-1, W02B12.1, eri-12, rol-6, cmk-1, Y6G8.9, K08E3.2, nlp-33, srj-4, C35C5.10, magu-3,
zfp-3, zen-4, C09G4.4, pdfr-1, Y41E3.6, gid-1, unk-1, coq-2, C35E7.2, rpl-29, F45H10.2, nhr-45, Y9C12A.1, T28D6.4, nhr-208, C46F2.1, W04B5.1, Y111B2A.33, cdf-1, grl-16, srd-56, F26D11.1, his-59, mtss-1, pmr-1,
C49G7.10, clp-4, Y54G2A.41, npr-45, Y53F4B.14, F22H10.3, ZK1320.11, mps-2, K09F6.13, F48F7.5, M02A10.1, ZC239.5, R07E5.4, rpb-11, C54E10.6, R08F11.1, C54D10.5, F55D12.1, pak-1, gei-8, C04G6.4, trk-1, C29F7.1, C54E10.7, C47E12.2,
amt-3, tsp-6, unc-50, aman-3, his-64, F35C12.5, C33D3.5, hmg-6, F01D5.8, R12E2.15, bcl-11, fbxa-150, mkk-4, hint-3, nhr-47, K12H6.2, C14B9.10, Y57G11B.2, F53H1.3, K09D9.1, K06A9.3, mff-2, pbs-5, srt-28, F17E5.2,
Y24D9B.1, ckr-1, fbxa-97, B0034.7, Y95D11A.1, F22E5.17, C23G10.2, atf-4, nhr-78, C33D3.4, F19H6.6, fis-2, F19F10.3, vps-20, cox-14, npr-36, R04F11.2, F09E5.10, M01B2.10, dmd-7, nduf-5, Y73B6BL.27, snpc-3.4, F49E8.6, swsn-6,
mrpl-23, egl-21, Y73B3A.18, try-6, F08G12.11, F16H6.4, flp-15, gpc-2, xpg-1, ttr-37, H06I04.6, cox-18, T28F4.1, nhr-8, F25F8.1, Y77E11A.12, his-55, kpc-1, mrps-24, spcs-2, F27C1.2, C36B1.14, cnc-2, F13D11.3, pat-10,
dod-3, C56G2.15, R09H10.3, pas-1, clec-50, C02B10.4, Y71F9B.1, nssp-47, M01H9.4, mvk-1, nhr-142, Y62H9A.15, crls-1, C02E7.6, catp-7, C35D10.17, rpl-37A, R04E5.7, taf-13, acbp-1, gst-6, mop-25.2, nssp-35, lmtr-3, F44E7.4,
gar-1, copz-1, gyg-1, rps-15A, nhr-84, F37C4.5, C06E4.2, mca-3, zmp-6, psmd-9, soc-2, K04F10.7, flad-1, F47D12.6, kin-29, C51E3.10, ZK287.1, snt-1, pitr-5, K01F9.2, tag-335, baz-2, math-22, rei-2, lin-10,
mec-8, ama-1, ZK673.4, tebp-1, elt-7, set-18, tbc-16, dsh-1, Y105E8A.21, C54E10.1, F10E9.10, F18E3.12, vha-3, zig-7, Y54G2A.19, rpl-32, dlat-2, dpy-21, T04C12.8, R05D3.6, Y44A6C.1, ate-1, ZK899.7, gpa-16, T24F1.4,
oaz-1, stc-1, usp-33, ntl-2.1, lgg-1, spp-1, rpl-39, pde-4, ilys-3, somi-1, catp-5, zyg-11, npr-2, snr-7, F29A7.4, ubc-1, W07E11.1, his-40, F48C5.2, ZC262.5, lbp-7, ZC581.9, Y37D8A.6, wdr-5.2, mrp-2,
mtl-2, R01B10.3, cah-2, F21D5.5, puf-9, ztf-29, rpl-26, nhr-183, ZK154.5, C34F6.9, ZC395.5, daf-31, F26H9.5, lst-2, C03A3.3, ZK402.3, Y47D9A.1, K01D12.9, bbln-1, F21C10.9, mxl-2, nep-11, Y62F5A.12, Y92H12BR.2, F22F1.3,
utx-1, tank-1, F49E12.12, snrp-40.1, nadk-1, F45D3.2, gei-3, ZC449.4, tin-13, nlp-30, unc-54, coa-4, Y39B6A.5, mam-2, F57C9.6, C33A12.3, W05H7.1, nhr-135, glb-3, glb-15, osgn-1, goa-1, cox-4, unc-18, dbd-7,
Y39G8C.2, rps-19, ostd-1, F58D12.5, rpl-23A.1, T26E3.10, mdt-4, F26D11.4, iglr-1, dbd-10, F58A6.1, bath-44, mctp-1, nhr-122, eri-6, D2005.3, T09B9.4, dep-1, ajm-1, D2096.10, F46F2.12, dnj-26, znf-207, hif-1, T22F7.4,
hum-4, mce-1, C17E7.13, sri-20, his-71, klu-2, pgm-1, ndub-3, vha-17, ZK899.1, F07C3.9, F28H6.6, F49C12.7, gst-31, rpl-28, gpx-1, ugt-26, Y37B11A.3, npr-25, hrpa-2, glb-8, bkip-1, mfsd-8.5, npr-4, rbm-3.2

Structure: ASER
one member of Amphid neurons, single ciliated endings, probably chemo-sensory; project into ring via commissure from ventral ganglion, make diverse synaptic connections in ring neuropil
Identifier: WBbt:0003903
Parent terms: is a lateral ganglion right neuron; is a ASE; is a head neuron; is a embryonic cell; part of amphid right sensillum
Child terms with annotated genes: amphid process (5)
